GO term: late endosome to vacuole transport via multivesicular body sorting pathway
Species: Bos taurus
Database: Gene Ontology annotations
Description: The directed movement of substances from endosomes to vacuoles by a pathway in which molecules are sorted into multivesicular bodies, which then fuse with the vacuole.
Identifier: GO:0032511
Synonyms: endosome to vacuole transport via MVB sorting pathway
Parent terms: is a endosome transport via multivesicular body sorting pathway; is a late endosome to vacuole transport
Child terms with annotated genes: protein transport to vacuole involved in ubiquitin-dependent protein catabolic process via the multivesicular body sorting pathway (4)
Aspect: biological process
Evidence codes: IBA biological aspect of ancestor; IEA electronic annotation

Genes annotated directly (3):
- CHMP4A (charged multivesicular body protein 4A): involved in, IBA
- CHMP5 (charged multivesicular body protein 5): involved in, IBA
- VTA1 (vesicle trafficking 1): involved in, IEA; IBA

Further genes annotated to more specific terms (4):
VPS36, PTPN23, VPS25, VPS28
